# PD007479

Organism: Homo sapiens
Source: Probes & Drugs

Targets (5):
- MAPK11 (mitogen-activated protein kinase 11): biochemical pActivity 5.3
- MAPK14 (mitogen-activated protein kinase 14): biochemical pActivity 5.3
- MAPK12 (mitogen-activated protein kinase 12): biochemical pActivity 5.3
- MAPK13 (mitogen-activated protein kinase 13): biochemical pActivity 5.3
- EGFR (epidermal growth factor receptor): biochemical pActivity 6.9
